Factor: CDK8 (cyclin dependent kinase 8)
Organism: Homo sapiens
Source: GTRD 20.06 (part 2 of 7)
Method: at least one ChIP-seq meta-cluster of the factor in the promoter, -1000 to +100 bp from the transcription start site

Bound genes, continued:
BROX, BRPF1, BRPF3, BRSK1, BRWD1, BRWD3, BSCL2, BSDC1, BSG, BSN, BSN-DT, BSPRY, BST1, BST2, BTAF1, BTBD1, BTBD10, BTBD16, BTBD19, BTBD2, BTBD3, BTBD7, BTBD8, BTBD9, BTD,
BTF3, BTF3L4, BTG1, BTG2, BTG2-DT, BTG3, BTG3-AS1, BTK, BTN2A1, BTN2A2, BTN2A3P, BTN3A1, BTN3A2, BTN3A3, BTNL12P, BTNL8, BTNL9, BTRC, BUB1, BUB1B, BUB3, BUD13, BUD13-DT, BUD23, BUD31,
BX005266.1, BX284668.6, BX322234.2, BX323046.1, BX539320.1, BYSL, BZW1, BZW1-AS1, BZW2, C10orf143, C10orf88, C10orf90, C10orf95-AS1, C11orf21, C11orf24, C11orf42, C11orf52, C11orf58, C11orf65, C11orf68, C11orf71, C11orf86, C11orf91, C11orf96, C11orf98,
C12orf42, C12orf43, C12orf57, C12orf60, C12orf75, C12orf75-AS1, C12orf76, C13orf46, C14orf119, C14orf132, C14orf93, C15orf40, C15orf61, C15orf62, C16orf46, C16orf54, C16orf86, C16orf95, C16orf95-DT, C17orf100, C17orf107, C17orf113, C17orf114, C17orf58, C17orf67,
C17orf75, C18orf32, C18orf54, C19orf12, C19orf25, C19orf38, C19orf44, C19orf47, C19orf48P, C19orf53, C19orf73, C19orf81, C1D, C1GALT1, C1GALT1C1, C1GALT1C1L, C1orf105, C1orf122, C1orf141, C1orf159, C1orf162, C1orf167, C1orf174, C1orf198, C1orf21,
C1orf21-DT, C1orf216, C1orf220, C1orf226, C1orf35, C1orf50, C1orf52, C1orf53, C1orf54, C1orf56, C1orf74, C1QBP, C1QL1, C1QL4, C1QTNF1, C1QTNF2, C1QTNF3, C1QTNF5, C1QTNF6, C1QTNF7, C1QTNF7-AS1, C1QTNF9B, C1R, C1RL, C1RL-AS1,
C1S, C2, C20orf141, C20orf203, C20orf96, C21orf58, C21orf91, C22orf23, C22orf39, C22orf42, C22orf46P, C2CD2, C2CD2L, C2CD3, C2CD4B, C2CD4C, C2CD4D, C2CD5, C2orf15, C2orf42, C2orf68, C2orf69, C2orf72, C2orf76, C2orf92,
C3, C3AR1, C3orf18, C3orf38, C3orf49, C3orf52, C3orf62, C3orf80, C3orf86P, C4BPA, C4orf17, C4orf33, C4orf36, C4orf46, C5AR1, C5AR2, C5orf15, C5orf22, C5orf24, C5orf34, C5orf47, C5orf52, C5orf63, C6orf120, C6orf132,
C6orf136, C6orf47, C6orf52, C6orf62, C6orf89, C7, C7orf25, C7orf33, C8G, C8orf33, C8orf44, C8orf48, C8orf58, C8orf76, C8orf82, C8orf88, C9, C9orf163, C9orf40, C9orf43, C9orf72, C9orf78, C9orf85, CA1, CA11,
CA12, CA13, CA2, CA5B, CA5BP1, CA8, CAAP1, CAB39, CAB39L, CABCOCO1, CABIN1, CABLES1, CABLES2, CABP1, CABP1-DT, CABYR, CACHD1, CACNA1A, CACNA1D, CACNA1G, CACNA1H, CACNA2D1, CACNA2D2, CACNA2D3-AS1, CACNA2D4,
CACNB1, CACNB2, CACNB3, CACNG2, CACNG6, CACNG7, CACNG8, CACTIN, CACTIN-AS1, CACUL1, CACYBP, CAD, CADM1, CADPS2, CAGE1, CALB2, CALCB, CALCOCO1, CALCOCO2, CALCR, CALCRL, CALD1, CALHM2, CALHM5, CALM1,
CALM2, CALM3, CALML4, CALN1, CALR, CALR3, CALU, CAMK1, CAMK1D, CAMK1G, CAMK2A, CAMK2B, CAMK2D, CAMK2G, CAMK2N1, CAMKK1, CAMKK2, CAMKMT, CAMLG, CAMP, CAMSAP1, CAMSAP2, CAMTA1, CAMTA2, CAND1,
CAND2, CANT1, CANX, CAP1, CAP1P2, CAP2, CAPG, CAPN1, CAPN1-AS1, CAPN10, CAPN10-DT, CAPN12, CAPN15, CAPN2, CAPN3, CAPN5, CAPN6, CAPN7, CAPN8, CAPNS1, CAPRIN1, CAPRIN2, CAPS2, CAPZA1, CAPZA2,
CAPZB, CARD10, CARD16, CARD19, CARD8, CARD8-AS1, CARF, CARHSP1, CARHSP1-DT, CARM1, CARMIL1, CARMIL3, CARNMT1, CARS1, CARS2, CASC11, CASC18, CASC2, CASC3, CASD1, CASK, CASKIN2, CASP1, CASP10, CASP2,
CASP3, CASP4, CASP4LP, CASP5, CASP7, CASP8, CASP8AP2, CASP9, CASQ2, CASS4, CAST, CASTOR1, CASTOR3P, CASZ1, CAT, CATIP, CATIP-AS1, CATSPER1, CATSPER2P1, CATSPERB, CATSPERD, CATSPERE, CATSPERG, CAV1, CAV2,
CAV2-DT, CAVIN1, CAVIN2, CAVIN3, CBARP, CBFA2T2, CBFA2T3, CBFB, CBL, CBLB, CBLL1, CBLL1-AS1, CBLN3, CBR1, CBR3, CBR3-AS1, CBR4, CBX1, CBX2, CBX3, CBX3P2, CBX4, CBX5, CBX6, CBX7,
CBX8, CBY1, CC2D1A, CC2D1B, CC2D2A, CC2D2B, CCAR1, CCAR2, CCBE1, CCDC102A, CCDC102B, CCDC106, CCDC107, CCDC110, CCDC112, CCDC117, CCDC12, CCDC121, CCDC122, CCDC124, CCDC125, CCDC126, CCDC127, CCDC13, CCDC134,
CCDC136, CCDC137, CCDC138, CCDC14, CCDC141, CCDC142, CCDC144A, CCDC144NL, CCDC146, CCDC148, CCDC149, CCDC15, CCDC150, CCDC150P1, CCDC157, CCDC159, CCDC162P, CCDC163, CCDC167, CCDC169, CCDC169-SOHLH2, CCDC171, CCDC174, CCDC18, CCDC181,
CCDC186, CCDC191, CCDC192, CCDC194, CCDC22, CCDC24, CCDC25, CCDC28A, CCDC28A-AS1, CCDC28B, CCDC3, CCDC30, CCDC32, CCDC33, CCDC34, CCDC38, CCDC40, CCDC43, CCDC47, CCDC50, CCDC51, CCDC57, CCDC59, CCDC6, CCDC61,
CCDC62, CCDC63, CCDC66, CCDC69, CCDC7, CCDC71, CCDC71L, CCDC74A, CCDC77, CCDC78, CCDC8, CCDC80, CCDC81, CCDC82, CCDC83, CCDC85A, CCDC85B, CCDC85C, CCDC86, CCDC87, CCDC88A, CCDC88B, CCDC88C, CCDC88C-DT, CCDC89,
CCDC9, CCDC90B, CCDC91, CCDC92, CCDC92B, CCDC93, CCDC97, CCDC9B, CCHCR1, CCL2, CCL24, CCL25, CCL26, CCL3, CCL3-AS1, CCL3L3, CCL4, CCL4L2, CCL5, CCL7, CCM2, CCN1, CCN2, CCN3, CCN4,
CCN5, CCNA2, CCNB1, CCNB1IP1, CCNB2, CCNB3, CCNC, CCND1, CCND2, CCND2-AS1, CCND3, CCNDBP1, CCNE1, CCNE2, CCNF, CCNG1, CCNG2, CCNH, CCNI, CCNJ, CCNJL, CCNK, CCNL1, CCNL2, CCNP,
CCNQ, CCNT1, CCNT2, CCNY, CCNYL1, CCP110, CCPG1, CCR1, CCR10, CCR2, CCR3, CCR5, CCR5AS, CCR6, CCR7, CCRL2, CCS, CCSAP, CCSER1, CCSER2, CCT2, CCT3, CCT4, CCT5, CCT6A,
CCT6B, CCT6P1, CCT6P3, CCT7, CCT8, CCZ1, CCZ1B, CCZ1P1, CD101, CD101-AS1, CD109, CD109-AS1, CD14, CD151, CD163, CD163L1, CD164, CD164L2, CD19, CD200, CD22, CD226, CD244, CD247, CD27-AS1,
CD274, CD276, CD28, CD2AP, CD2BP2, CD300A, CD300C, CD300E, CD300LB, CD300LF, CD320, CD33, CD34, CD36, CD37, CD4, CD40, CD44, CD44-DT, CD46, CD47, CD48, CD53, CD55, CD58,
CD59, CD5L, CD63, CD63-AS1, CD68, CD69, CD70, CD72, CD74, CD79B, CD81, CD81-AS1, CD82, CD83, CD84, CD86, CD9, CD93, CD99, CD99L2, CD99P1, CDADC1, CDAN1, CDC123, CDC14A,
CDC14B, CDC16, CDC20, CDC20-DT, CDC20B, CDC20P1, CDC23, CDC25A, CDC25B, CDC25C, CDC26, CDC27, CDC34, CDC37, CDC37L1, CDC37L1-DT, CDC40, CDC42, CDC42BPA, CDC42BPB, CDC42BPG, CDC42EP1, CDC42EP2, CDC42EP3, CDC42EP4,
CDC42EP5, CDC42SE1, CDC42SE2, CDC45, CDC50A, CDC50B, CDC5L, CDC6, CDC7, CDC73, CDCA2, CDCA3, CDCA4, CDCA5, CDCA7, CDCA7L, CDCA8, CDCP1, CDCP2, CDH1, CDH11, CDH13, CDH13-AS2, CDH24, CDH3,
CDH3-AS1, CDH7, CDHR2, CDHR3, CDIN1, CDIP1, CDIPT, CDIPTOSP, CDK1, CDK10, CDK11A, CDK11B, CDK12, CDK13, CDK14, CDK15, CDK16, CDK17, CDK18, CDK19, CDK2, CDK20, CDK2AP1, CDK2AP2, CDK4,
CDK5, CDK5P1, CDK5R1, CDK5R2, CDK5RAP1, CDK5RAP2, CDK5RAP3, CDK6, CDK6-AS1, CDK7, CDK8, CDK9, CDKAL1, CDKL1, CDKL3, CDKL5, CDKN1A, CDKN1B, CDKN1C, CDKN2A, CDKN2AIP, CDKN2B, CDKN2B-AS1, CDKN2C, CDKN2D,
CDKN3, CDNF, CDO1, CDON, CDPF1, CDR2, CDR2-DT, CDR2L, CDS1, CDS2, CDT1, CDV3, CDYL, CDYL-AS1, CEACAM16, CEACAM16-AS1, CEACAM19, CEACAM21, CEACAMP10, CEBPA, CEBPA-DT, CEBPB, CEBPB-AS1, CEBPD, CEBPE,
CEBPG, CEBPZ, CEBPZOS, CECR2, CECR3, CELA2A, CELA2B, CELF1, CELF2, CELF4, CELF6, CELSR1, CELSR3, CEMIP, CEMIP2, CEMP1, CENATAC, CEND1, CENPA, CENPB, CENPBD1P, CENPC, CENPE, CENPF, CENPH,
CENPI, CENPK, CENPL, CENPM, CENPN, CENPO, CENPP, CENPQ, CENPS, CENPS-CORT, CENPT, CENPU, CENPV, CENPW, CENPX, CEP104, CEP112, CEP120, CEP126, CEP128, CEP131, CEP135, CEP15, CEP152, CEP162,
CEP164, CEP170, CEP170B, CEP19, CEP192, CEP20, CEP250, CEP290, CEP295, CEP350, CEP41, CEP43, CEP44, CEP55, CEP57, CEP57L1, CEP63, CEP68, CEP70, CEP76, CEP78, CEP83, CEP83-DT, CEP85, CEP85L,
CEP89, CEP95, CEP97, CEPT1, CERCAM, CERK, CEROX1, CERS2, CERS4, CERS5, CERS6, CERT1, CES1, CES2, CES5A, CETN2, CETN3, CETN3-AS1, CFAP119, CFAP144, CFAP161, CFAP184, CFAP20, CFAP206, CFAP20DC,
CFAP210, CFAP221, CFAP251, CFAP263, CFAP276, CFAP298, CFAP298-TCP10L, CFAP300, CFAP36, CFAP410, CFAP418, CFAP43, CFAP45, CFAP46, CFAP52, CFAP53, CFAP54, CFAP57, CFAP58, CFAP58-DT, CFAP61, CFAP65, CFAP68, CFAP69, CFAP69P1,
CFAP70, CFAP74, CFAP77, CFAP91, CFAP96, CFAP97, CFAP99, CFB, CFD, CFDP1, CFH, CFL1, CFL1P1, CFL2, CFLAR, CFLAR-AS1, CFP, CGAS, CGB7, CGGBP1, CGRRF1, CH25H, CHAC1, CHAC2, CHAF1A,
CHAF1B, CHAMP1, CHCHD1, CHCHD10, CHCHD2, CHCHD2P1, CHCHD3, CHCHD4, CHCHD4P1, CHCHD5, CHCHD6, CHCHD7, CHCT1, CHD1, CHD1L, CHD2, CHD3, CHD4, CHD6, CHD7, CHD8, CHD9, CHEK1, CHEK2, CHERP,
CHFR, CHGB, CHI3L1, CHI3L2, CHIC1, CHIC2, CHID1, CHILL1, CHIT1, CHKA, CHKB, CHKB-CPT1B, CHKB-DT, CHLSN, CHM, CHML, CHMP1A, CHMP1B, CHMP2A, CHMP2B, CHMP3, CHMP4A, CHMP4B, CHMP5, CHMP6,
CHMP7, CHN1, CHN2, CHORDC1, CHP1, CHPF, CHPF2, CHPT1, CHRAC1, CHRDL2, CHRM3, CHRM3-AS2, CHRNA1, CHRNA5, CHRNA7, CHRNB1, CHROMR, CHST10, CHST11, CHST12, CHST13, CHST14, CHST2, CHST3, CHST4,
CHST7, CHST8, CHSY1, CHSY3, CHTF18, CHTF8, CHTOP, CHUK, CHURC1, CHURC1-FNTB, CIAO1, CIAO2A, CIAO2B, CIAO3, CIAPIN1, CIART, CIB1, CIB2, CIC, CICP12, CIDEB, CIDEC, CIDECP1, CIITA, CILK1,
CIMAP1B, CIMAP1C, CIMAP3, CIMIP2B, CIMIP4, CIMIP5, CIMIP6, CINP, CIP2A, CIPC, CIRBP, CIRSR, CISD1, CISD2, CISD3, CISH, CISTR, CIT, CITED1, CITED2, CITED4, CIZ1, CKAP2, CKAP2-DT, CKAP2L,
CKAP4, CKAP5, CKB, CKLF, CKLF-CMTM1, CKMT2, CKMT2-AS1, CKS1B, CKS2, CLASP1, CLASP2, CLASRP, CLBA1, CLCC1, CLCF1, CLCN2, CLCN3, CLCN5, CLCN7, CLCNKA, CLCNKB, CLDN12, CLDN14-AS1, CLDN15, CLDN2,
CLDN23, CLDN4, CLDN6, CLDN7, CLDND1, CLDND1-AS1, CLEC10A, CLEC11A, CLEC12A, CLEC14A, CLEC16A, CLEC17A, CLEC1A, CLEC2B, CLEC2D, CLEC3B, CLEC4A, CLEC4D, CLEC4E, CLEC4G, CLEC4OP, CLEC6A, CLEC7A, CLECL1P, CLHC1,
CLIC1, CLIC2, CLIC3, CLIC4, CLINT1, CLIP1, CLIP2, CLK1, CLK2, CLK3, CLK4, CLMAT3, CLMP, CLN3, CLN5, CLN6, CLN8, CLN8-AS1, CLNK, CLNS1A, CLOCK, CLP1, CLPB, CLPP, CLPSL2,
CLPTM1, CLPTM1L, CLPX, CLSPN, CLSTN1, CLSTN2, CLSTN3, CLTA, CLTB, CLTC, CLTCL1, CLU, CLUH, CLUHP3, CLXN, CMAHP, CMAS, CMC1, CMC2, CMC4, CMIP, CMKLR1, CMKLR2, CMPK1, CMPK2,
CMTM3, CMTM4, CMTM6, CMTM7, CMTR1, CMTR2, CNBD2, CNBP, CNDP2, CNEP1R1, CNGA3, CNGA4, CNIH1, CNIH2, CNIH3, CNIH4, CNKSR2, CNKSR3, CNN1, CNN2, CNN3, CNNM2, CNNM3, CNNM4, CNOT1,
CNOT10, CNOT11, CNOT12, CNOT2, CNOT3, CNOT4, CNOT6, CNOT6L, CNOT7, CNOT8, CNOT9, CNP, CNPPD1, CNPY2, CNPY3, CNPY4, CNR2, CNRIP1, CNST, CNTD1, CNTLN, CNTNAP1, CNTNAP2, CNTRL, CNTROB,
COA1, COA3, COA4, COA5, COA6, COA6-AS1, COA7, COA8, COASY, COBLL1, COCH, COG1, COG2, COG3, COG4, COG5, COG6, COG7, COG8, COIL, COL11A1, COL12A1, COL14A1, COL15A1, COL16A1,
COL18A1, COL18A1-AS2, COL19A1, COL1A1, COL1A2, COL20A1, COL21A1, COL23A1, COL24A1, COL27A1, COL3A1, COL4A1, COL4A2, COL4A2-AS1, COL4A2-AS2, COL4A3, COL4A4, COL4A5, COL4A6, COL5A1, COL5A2, COL6A1, COL6A2, COL6A3, COL6A4P1,
COL7A1, COL8A1, COL8A2, COL9A2, COL9A3, COLCA1, COLEC10, COLEC11, COLGALT1, COMMD1, COMMD10, COMMD2, COMMD3, COMMD3-BMI1, COMMD4, COMMD5, COMMD6, COMMD7, COMMD8, COMMD9, COMT, COMTD1, COP1, COPA, COPB1,
COPB2, COPB2-DT, COPE, COPG1, COPG2, COPRS, COPS2, COPS3, COPS4, COPS5, COPS6, COPS7A, COPS7B, COPS8, COPS8-DT, COPS9, COPZ1, COQ10A, COQ10B, COQ2, COQ3, COQ4, COQ5, COQ6, COQ7,
COQ7-DT, COQ8A, COQ8B, COQ9, CORO1A, CORO1B, CORO1C, CORO2B, CORO6, CORO7, COTL1, COX10, COX10-DT, COX11, COX14, COX15, COX16, COX17, COX18, COX19, COX20, COX4I1, COX5A, COX5B, COX5BP2,
COX6A1, COX6B1, COX6C, COX6CP7, COX7A1, COX7A2, COX7A2L, COX7B, COX7C, COX8A, COXFA4, COXFA4L3, CP, CPA4, CPA6, CPAMD8, CPAP, CPB1, CPB2-AS1, CPD, CPE, CPEB1, CPEB2, CPEB2-DT, CPEB3,
CPEB4, CPED1, CPLANE1, CPLANE2, CPLX2, CPM, CPNE1, CPNE2, CPNE3, CPNE5, CPNE7, CPNE8, CPOX, CPPED1, CPQ, CPS1, CPSF1, CPSF2, CPSF3, CPSF4, CPSF4L, CPSF6, CPSF7, CPT1A, CPT1C,
CPT2, CPTP, CPVL, CPVL-AS2, CPXM1, CR1, CRABP2, CRACD, CRACDL, CRACR2A, CRACR2B, CRADD, CRADD-AS1, CRAMP1, CRAT, CRBN, CRCP, CREB1, CREB3, CREB3L1, CREB3L2, CREB3L2-AS1, CREB3L4, CREB5, CREBBP,
CREBL2, CREBRF, CREBZF, CREG1, CRELD1, CRELD2, CREM, CRHR1, CRIM1, CRIM1-DT, CRIP1, CRIP2, CRIPT, CRIPTO3, CRISP2, CRISPLD1, CRISPLD2, CRK, CRKL, CRLF1, CRLF2, CRLF3, CRLS1, CRNKL1, CROCCP2,
CROCCP3, CROT, CRPPA, CRPPA-AS1, CRTAM, CRTAP, CRTC1, CRTC2, CRTC3, CRTC3-AS1, CRY1, CRY2, CRYAB, CRYBB2, CRYBB2P1, CRYBG1, CRYBG2, CRYBG3, CRYGN, CRYGS, CRYL1, CRYM, CRYZ, CRYZL1, CRYZL2P,
CRYZL2P-SEC16B, CS, CSAD, CSAG2, CSAG3, CSDC2, CSDE1, CSE1L, CSE1L-DT, CSF1, CSF1R, CSF2, CSF2RA, CSF2RB, CSF3R, CSGALNACT1, CSGALNACT2, CSGALNACT2-DT, CSK, CSKMT, CSMD3, CSNK1A1, CSNK1D, CSNK1E, CSNK1G1,
CSNK1G2, CSNK1G3, CSNK2A1, CSNK2A2, CSNK2B, CSPG4, CSPP1, CSRNP1, CSRNP2, CSRNP3, CSRP1, CSRP1-AS1, CSRP2, CSRP3, CST13P, CST3, CST5, CST7, CST9, CSTA, CSTB, CSTBP1, CSTF1, CSTF2, CSTF2T,
CSTF3, CSTF3-DT, CSTPP1, CT62, CT70, CT75, CTB-30L5.1, CTBP1, CTBP1-AS, CTBP1-DT, CTBP2, CTBS, CTC1, CTCF, CTCFL, CTDNEP1, CTDP1, CTDP1-DT, CTDSP1, CTDSP2, CTDSPL, CTDSPL2, CTF1, CTH, CTHRC1,
CTIF, CTNNA1, CTNNA1-AS1, CTNNAL1, CTNNB1, CTNNBIP1, CTNNBL1, CTNND1, CTNS, CTPS1, CTPS2, CTR9, CTSA, CTSB, CTSC, CTSD, CTSF, CTSG, CTSH, CTSK, CTSL, CTSO, CTSS, CTSV, CTSZ,
CTTN, CTTNBP2, CTTNBP2NL, CTU1, CTU2, CTXN1, CTXND2, CUEDC1, CUEDC2, CUL1, CUL2, CUL3, CUL4A, CUL4B, CUL5, CUL7, CUL9, CUTA, CUTALP, CUTC, CUX1, CWC15, CWC22, CWC25, CWC27,
CWF19L1, CWF19L2, CWH43, CX3CL1, CX3CR1, CXADR, CXCL10, CXCL16, CXCL2, CXCL8, CXCL9, CXCR2, CXCR3, CXCR4, CXCR6, CXorf38, CXorf58, CXXC1, CXXC4, CXXC5, CXXC5-AS1, CYB561, CYB561A3, CYB561D1, CYB561D2,
CYB5B, CYB5D1, CYB5D2, CYB5R2, CYB5R3, CYB5R4, CYB5R5, CYBA, CYBC1, CYBRD1, CYC1, CYCS, CYFIP1, CYFIP2, CYGB, CYLD, CYP19A1, CYP1A1, CYP1B1, CYP1B1-AS1, CYP1D1P, CYP20A1, CYP24A1, CYP26B1, CYP27A1,
CYP2A7, CYP2C60P, CYP2E1, CYP2F1, CYP2R1, CYP2S1, CYP2T1P, CYP2U1, CYP2W1, CYP39A1, CYP46A1, CYP4B1, CYP4V2, CYP51A1, CYP51A1-AS1, CYREN, CYRIA, CYRIB, CYSLTR1, CYSLTR2, CYSRT1, CYSTM1, CYTH1, CYTH2, CYTH3,
CYTH4, CYTIP, CYTOR, CZIB, CZIB-DT, D2HGDH, DAAM1, DAB1, DAB2, DAB2IP, DACH1, DACT1, DACT3, DACT3-AS1, DAD1, DAG1, DAGLA, DAGLB, DALRD3, DANCR, DAND5, DAP, DAP-DT, DAP3, DAPK2,
DAPK3, DAPP1, DARS1, DARS1-AS1, DARS2, DAXX, DAZAP1, DAZAP2, DBF4, DBF4B, DBH-AS1, DBI, DBIL5P, DBN1, DBNDD1, DBNDD2, DBNL, DBP, DBR1, DBT, DCAF1, DCAF11, DCAF12, DCAF13, DCAF13P1,
DCAF15, DCAF16, DCAF17, DCAF4, DCAF5, DCAF6, DCAF7, DCAF8, DCAF8-DT, DCAKD, DCBLD1, DCBLD2, DCDC1, DCHS1, DCK, DCLK1, DCLK2, DCLRE1A, DCLRE1B, DCLRE1C, DCN, DCP1A, DCP1B, DCP2, DCPH1,
DCSTAMP, DCTD, DCTN1, DCTN2, DCTN3, DCTN4, DCTN5, DCTN6, DCTN6-DT, DCTPP1, DCUN1D1, DCUN1D2, DCUN1D3, DCUN1D4, DCUN1D5, DCXR, DCXR-DT, DDA1, DDAH1, DDAH2, DDB1, DDB2, DDHD1, DDHD1-DT, DDHD2,
DDI2, DDIAS, DDIT3, DDIT4, DDIT4-AS1, DDIT4L, DDN, DDN-AS1, DDO, DDOST, DDR1, DDR2, DDX1, DDX10, DDX11, DDX11-AS1, DDX11L10, DDX11L17, DDX11L2, DDX11L5, DDX17, DDX18, DDX19A, DDX19A-DT, DDX19B,
DDX21, DDX23, DDX24, DDX25, DDX27, DDX31, DDX39A, DDX39B, DDX39B-AS1, DDX3X, DDX3Y, DDX41, DDX42, DDX43P3, DDX46, DDX47, DDX49, DDX5, DDX50, DDX51, DDX52, DDX54, DDX55, DDX56, DDX59,
DDX59-AS1, DDX6, DDX60, DDX60L, DEAF1, DECR1, DECR2, DEDD, DEDD2, DEF6, DEF8, DEFB1, DEFB130C, DEFB130D, DEGS1, DEK, DELE1, DEMA1, DENND10, DENND11, DENND1A, DENND1B, DENND1C, DENND2A, DENND2B,
DENND2C, DENND2D, DENND3, DENND3-AS1, DENND4A, DENND4B, DENND4C, DENND5A, DENND5B, DENND5B-AS1, DENND6A, DENND6A-DT, DENND6B, DENR, DEPDC1, DEPDC1B, DEPDC4, DEPDC5, DEPDC7, DEPP1, DEPTOR, DERA, DERL1, DERL2, DERL3,
DES, DESI1, DESI2, DET1, DEUP1, DEXI, DFFA, DFFB, DGAT1, DGAT2, DGAT2-DT, DGAT2L7P, DGCR2, DGCR5-1, DGCR6L, DGCR8, DGKA, DGKD, DGKE, DGKG, DGKH, DGKI, DGKQ, DGKZ, DGLUCY,
DGUOK, DGUOK-AS1, DHCR7, DHCR7-DT, DHDDS, DHDH, DHFR, DHFR2, DHH-AS1, DHODH, DHPS, DHRS1, DHRS11, DHRS12, DHRS13, DHRS3, DHRS4, DHRS4-AS1, DHRS4L1, DHRS4L2, DHRS7, DHRS7B, DHRS9, DHTKD1, DHX15,
DHX16, DHX29, DHX30, DHX32, DHX33, DHX34, DHX35, DHX36, DHX37, DHX38, DHX40, DHX57, DHX58, DHX8, DHX9, DIABLO, DIAPH1, DIAPH1-AS1, DIAPH2, DIAPH2-AS1, DIAPH3, DICER1, DICER1-AS1, DIDO1, DIMT1,
DIMT1P1, DIO2, DIO3, DIO3OS, DIP2A, DIP2B, DIP2C, DIP2C-AS1, DIPK1A, DIPK2A, DIRAS2, DIRC3, DIS3, DIS3L, DIS3L-AS1, DIS3L2, DISC1, DISP1, DISP3, DIXDC1, DKC1, DKFZP434A062, DKK1, DKK2, DKK3,
DKKL1, DLAT, DLC1, DLD, DLEC1, DLEU2, DLG1, DLG1-AS1, DLG2, DLG3, DLG4, DLG5, DLGAP1-AS3, DLGAP1-AS6, DLGAP4, DLGAP4-AS1, DLGAP5, DLL1, DLL3, DLL4, DLST, DLX1, DLX2, DLX2-DT, DLX3,
DLX4, DLX5, DLX6, DMAC2, DMAC2L, DMAP1, DMC1, DMD, DMGDH, DMKN, DMP1-AS1, DMPK, DMRT2, DMTF1, DMTF1-AS1, DMTN, DMWD, DMXL1, DMXL2, DNA2, DNAAF1, DNAAF10, DNAAF11, DNAAF19, DNAAF2,
DNAAF3, DNAAF4, DNAAF4-CCPG1, DNAAF5, DNAAF8, DNAAF9, DNAH10, DNAH14, DNAH17, DNAH2, DNAH3, DNAH5-AS1, DNAH6, DNAH7, DNAH9, DNAI1, DNAI3, DNAI4, DNAI7, DNAJA1, DNAJA2, DNAJA2-DT, DNAJA3, DNAJA4, DNAJA4-DT,
DNAJB1, DNAJB11, DNAJB12, DNAJB13, DNAJB14, DNAJB2, DNAJB4, DNAJB5, DNAJB5-DT, DNAJB6, DNAJB9, DNAJC1, DNAJC10, DNAJC11, DNAJC12, DNAJC13, DNAJC14, DNAJC15, DNAJC16, DNAJC17, DNAJC18, DNAJC19, DNAJC2, DNAJC21, DNAJC22,
DNAJC24, DNAJC25, DNAJC25-GNG10, DNAJC27, DNAJC27-AS1, DNAJC28, DNAJC3, DNAJC3-DT, DNAJC30, DNAJC4, DNAJC5, DNAJC7, DNAJC8, DNAJC9-AS1, DNAL1, DNAL4, DNALI1, DNASE1, DNASE1L1, DNASE1L3, DNASE2, DNER, DNHD1, DNLZ, DNM1,
DNM1L, DNM2, DNMBP, DNMT1, DNMT3A, DNMT3B, DNPEP, DNPEP-AS1, DNPH1, DNTTIP1, DNTTIP2, DOC2A, DOCK10, DOCK11, DOCK2, DOCK3, DOCK4, DOCK5, DOCK6, DOCK7, DOCK8, DOCK9, DOHH, DOK1, DOK2,
DOK3, DOK7, DOLK, DOLPP1, DONSON, DOP1A, DOP1B, DORIP1, DOT1L, DPAGT1, DPCD, DPEP2, DPF1, DPF2, DPF3, DPH1, DPH2, DPH3, DPH5, DPH5-DT, DPH6, DPH6-DT, DPH7, DPM1, DPM2,
DPM3, DPP10, DPP10-AS1, DPP3, DPP4, DPP6, DPP7, DPP8, DPP9, DPPA3P9, DPY19L1, DPY19L2, DPY19L2P3, DPY19L3, DPY19L3-DT, DPY19L4, DPY30, DPYD, DPYS, DPYSL2, DPYSL3, DQX1, DR1, DRAM1, DRAM1-AS1,
DRAM2, DRAP1, DRC1, DRC10, DRC12, DRC2, DRC3, DRC4, DRC7, DRC8, DRC9, DRG1, DRG2, DROSHA, DRP2, DSC2, DSCAML1, DSCC1, DSCR9, DSE, DSEL, DSN1, DSP, DSP-AS1, DST,
DSTN, DSTYK, DTD1, DTD2, DTL, DTNA, DTNB, DTWD1, DTWD2, DTX3, DTX3L, DTX4, DTYMK, DUS1L, DUS2, DUS3L, DUS4L, DUSP1, DUSP10, DUSP11, DUSP12, DUSP14, DUSP16, DUSP18, DUSP19,
DUSP2, DUSP22, DUSP23, DUSP28, DUSP3, DUSP4, DUSP5, DUSP6, DUSP7, DUSP8, DUT, DUT-AS1, DVL1, DVL2, DVL3, DXO, DYM, DYNC1H1, DYNC1I2, DYNC1LI1, DYNC1LI2, DYNC1LI2-DT, DYNC2H1, DYNC2I1, DYNC2I2,
DYNC2LI1, DYNLL1, DYNLL2, DYNLL2-DT, DYNLRB1, DYNLRB2, DYNLT1, DYNLT2, DYNLT2B, DYNLT3, DYNLT4, DYNLT5, DYRK1A, DYRK1B, DYRK2, DYRK3, DYRK3-AS1, DYRK4, DYSF, DZANK1, DZIP1, DZIP1L, DZIP3, E2F1, E2F2,
E2F3, E2F4, E2F5, E2F6, E2F7, E2F8, E4F1, EAF1, EAF2, EAPP, EARS2, EBAG9, EBF1, EBF2, EBF3, EBLN3P, EBNA1BP2, EBP, EBPL, ECD, ECE1, ECE1-AS1, ECE2, ECH1, ECHDC1,
ECHDC2, ECHDC3, ECHS1, ECI1, ECI2, ECI2-DT, ECM1, ECM2, ECPAS, ECSIT, ECT2, EDA, EDARADD, EDC3, EDC4, EDEM1, EDEM2, EDEM3, EDF1, EDNRA, EDNRB, EDRF1, EDRF1-DT, EEA1, EED,
EEF1A1, EEF1A1P23, EEF1A2, EEF1AKMT1, EEF1AKMT2, EEF1AKMT3, EEF1B2, EEF1D, EEF1E1, EEF1G, EEF1GP7, EEF2, EEF2K, EEF2KMT, EEFSEC, EEIG1, EEIG2, EEPD1, EFCAB11, EFCAB12, EFCAB13, EFCAB14, EFCAB14-AS1, EFCAB5, EFCAB6,
EFCAB6-DT, EFCAB7, EFEMP2, EFHB, EFHC1, EFHC2, EFHD1, EFHD2, EFL1, EFNA1, EFNA3, EFNA4, EFNA4-EFNA3, EFNA5, EFNB1, EFNB2, EFNB3, EFR3A, EFR3B, EFS, EFTUD2, EGF, EGFL7, EGFLAM-AS5, EGFR,
EGFR-AS1, EGLN1, EGLN2, EGLN3, EGOT, EGR1, EGR2, EGR3, EGR4, EHBP1, EHBP1L1, EHD1, EHD2, EHD4, EHHADH, EHMT1, EHMT2, EI24, EID1, EID2, EID2B, EID3, EIF1, EIF1AD, EIF1AX,
EIF1AY, EIF1B, EIF2A, EIF2AK1, EIF2AK2, EIF2AK3, EIF2AK3-DT, EIF2AK4, EIF2B1, EIF2B2, EIF2B3, EIF2B4, EIF2B5, EIF2D, EIF2S1, EIF2S2, EIF2S3, EIF3A, EIF3B, EIF3D, EIF3E, EIF3F, EIF3G, EIF3H, EIF3I,
EIF3J, EIF3J-DT, EIF3K, EIF3L, EIF3M, EIF4A1, EIF4A2, EIF4A3, EIF4B, EIF4BP5, EIF4E, EIF4E1B, EIF4E2, EIF4E3, EIF4EBP1, EIF4EBP2, EIF4EBP3, EIF4ENIF1, EIF4G1, EIF4G2, EIF4G3, EIF4H, EIF5, EIF5A, EIF5A2,
EIF5B, EIF6, EIPR1, ELAC1, ELAC2, ELANE, ELAPOR1, ELAVL1, ELAVL2, ELAVL4, ELF1, ELF2, ELF3, ELF4, ELFN1-AS1, ELFN2, ELK1, ELK2AP, ELK3, ELK4, ELL, ELL2, ELL3, ELMO1, ELMO2,
ELMO3, ELMOD1, ELMOD2, ELMOD3, ELN, ELN-AS1, ELOA, ELOA-AS1, ELOB, ELOC, ELOF1, ELOVL1, ELOVL3, ELOVL4, ELOVL5, ELOVL6, ELP1, ELP2, ELP3, ELP4, ELP5, ELP6, ELSPBP1, EMB, EMC1,
EMC1-AS1, EMC10, EMC2, EMC3, EMC4, EMC6, EMC7, EMC8, EMC9, EMCN, EMD, EME1, EME2, EMG1, EMG1-1, EMID1, EMILIN1, EMILIN2, EML1, EML2, EML3, EML4, EML5, EML6, EMP1,
EMP2, EMP3, EMSY, EMSY-DT, EMX1, EMX2, EMX2OS, EN2, EN2-DT, ENAH, ENAM, ENC1, ENDOD1, ENDOG, ENDOU, ENDOV, ENG, ENGASE, ENKD1, ENKUR, ENO1, ENO1-AS1, ENO1P3, ENO2, ENO3,
ENO4, ENOPH1, ENOSF1, ENOX2, ENPEP, ENPP1, ENPP2, ENPP3, ENPP4, ENSA, ENSG00000004866, ENSG00000063587, ENSG00000064489, ENSG00000100101, ENSG00000103472, ENSG00000105694, ENSG00000105793, ENSG00000105889, ENSG00000106540, ENSG00000111671, ENSG00000111780, ENSG00000111850, ENSG00000112541, ENSG00000115239, ENSG00000115934,
ENSG00000116957, ENSG00000118990, ENSG00000119812, ENSG00000120341, ENSG00000120709, ENSG00000124224, ENSG00000124593, ENSG00000126861, ENSG00000130703, ENSG00000133808, ENSG00000133961, ENSG00000136315, ENSG00000137843, ENSG00000139323, ENSG00000139656, ENSG00000140650, ENSG00000141858, ENSG00000141979, ENSG00000142539, ENSG00000144455, ENSG00000144785, ENSG00000145391, ENSG00000145979, ENSG00000146147, ENSG00000148362,
ENSG00000149557, ENSG00000150526, ENSG00000151067, ENSG00000151327, ENSG00000152926, ENSG00000154874, ENSG00000156273, ENSG00000158169, ENSG00000158747, ENSG00000159216, ENSG00000159239, ENSG00000163156, ENSG00000163602, ENSG00000164053, ENSG00000165121, ENSG00000166272, ENSG00000166848, ENSG00000167774, ENSG00000167807, ENSG00000168852, ENSG00000169084, ENSG00000169093, ENSG00000170647, ENSG00000170919, ENSG00000171570,
ENSG00000172974, ENSG00000173366, ENSG00000174840, ENSG00000176124, ENSG00000176222, ENSG00000176659, ENSG00000176700, ENSG00000176882, ENSG00000176912, ENSG00000176933, ENSG00000177337, ENSG00000177418, ENSG00000177738, ENSG00000177822, ENSG00000178636, ENSG00000178882, ENSG00000179038, ENSG00000179082, ENSG00000179277, ENSG00000179979, ENSG00000180189, ENSG00000180385, ENSG00000181135, ENSG00000181222, ENSG00000181227,
ENSG00000182109, ENSG00000182257, ENSG00000182621, ENSG00000183674, ENSG00000184220, ENSG00000184414, ENSG00000185168, ENSG00000186184, ENSG00000186301, ENSG00000186448, ENSG00000186854, ENSG00000186940, ENSG00000187172, ENSG00000187534, ENSG00000187695, ENSG00000187988, ENSG00000188002, ENSG00000188185, ENSG00000188223, ENSG00000188365, ENSG00000188828, ENSG00000196085, ENSG00000196096, ENSG00000196266, ENSG00000196295,
ENSG00000196383, ENSG00000196605, ENSG00000196741, ENSG00000196826, ENSG00000196951, ENSG00000197099, ENSG00000197182, ENSG00000197536, ENSG00000197582, ENSG00000197912, ENSG00000197943, ENSG00000198106, ENSG00000198211, ENSG00000198948, ENSG00000200084, ENSG00000200895, ENSG00000201533, ENSG00000201583, ENSG00000202360, ENSG00000203307, ENSG00000203321, ENSG00000203395, ENSG00000203441, ENSG00000203497, ENSG00000203546,
ENSG00000203706, ENSG00000203709, ENSG00000203761, ENSG00000203804, ENSG00000204055, ENSG00000204060, ENSG00000204365, ENSG00000204403, ENSG00000204422, ENSG00000204685, ENSG00000204709, ENSG00000205361, ENSG00000205414, ENSG00000205433, ENSG00000205464, ENSG00000205534, ENSG00000205622, ENSG00000205794, ENSG00000206145, ENSG00000206417, ENSG00000206828, ENSG00000206854, ENSG00000211676, ENSG00000211678, ENSG00000211829,
ENSG00000212127, ENSG00000212978, ENSG00000213016, ENSG00000213060, ENSG00000213148, ENSG00000213160, ENSG00000213172, ENSG00000213204, ENSG00000213228, ENSG00000213297, ENSG00000213310, ENSG00000213344, ENSG00000213590, ENSG00000213592, ENSG00000213594, ENSG00000213642, ENSG00000213644, ENSG00000213673, ENSG00000213711, ENSG00000213786, ENSG00000213888, ENSG00000213904, ENSG00000213962, ENSG00000214077, ENSG00000214106,
ENSG00000214121, ENSG00000214145, ENSG00000214189, ENSG00000214264, ENSG00000214265, ENSG00000214347, ENSG00000214366, ENSG00000214439, ENSG00000214533, ENSG00000214559, ENSG00000214646, ENSG00000214759, ENSG00000214796, ENSG00000214826, ENSG00000214875, ENSG00000214889, ENSG00000214900, ENSG00000215067, ENSG00000215154, ENSG00000215158, ENSG00000215237, ENSG00000215367, ENSG00000215440, ENSG00000215447, ENSG00000215452,
ENSG00000215464, ENSG00000215483, ENSG00000215790, ENSG00000215838, ENSG00000215878, ENSG00000216331, ENSG00000216378, ENSG00000216621, ENSG00000216624, ENSG00000216775, ENSG00000217404, ENSG00000217488, ENSG00000217801, ENSG00000217805, ENSG00000217825, ENSG00000217862, ENSG00000218018, ENSG00000218180, ENSG00000218676, ENSG00000219565, ENSG00000219622, ENSG00000219627, ENSG00000219682, ENSG00000219986, ENSG00000219993,
ENSG00000220204, ENSG00000220412, ENSG00000220804, ENSG00000221031, ENSG00000221042, ENSG00000221990, ENSG00000222496, ENSG00000223393, ENSG00000223398, ENSG00000223401, ENSG00000223470, ENSG00000223473, ENSG00000223478, ENSG00000223485, ENSG00000223488, ENSG00000223503, ENSG00000223508, ENSG00000223509, ENSG00000223546, ENSG00000223635, ENSG00000223653, ENSG00000223669, ENSG00000223707, ENSG00000223724, ENSG00000223725,
ENSG00000223734, ENSG00000223745, ENSG00000223751, ENSG00000223768, ENSG00000223774, ENSG00000223791, ENSG00000223797, ENSG00000223799, ENSG00000223804, ENSG00000223847, ENSG00000223884, ENSG00000223935, ENSG00000224032, ENSG00000224043, ENSG00000224063, ENSG00000224078, ENSG00000224086, ENSG00000224128, ENSG00000224157, ENSG00000224195, ENSG00000224208, ENSG00000224220, ENSG00000224238, ENSG00000224311, ENSG00000224321,
ENSG00000224322, ENSG00000224358, ENSG00000224367, ENSG00000224407, ENSG00000224418, ENSG00000224441, ENSG00000224459, ENSG00000224467, ENSG00000224497, ENSG00000224505, ENSG00000224565, ENSG00000224579, ENSG00000224611, ENSG00000224614, ENSG00000224616, ENSG00000224647, ENSG00000224669, ENSG00000224727, ENSG00000224758, ENSG00000224786, ENSG00000224834, ENSG00000224897, ENSG00000224916, ENSG00000224968, ENSG00000224988,
ENSG00000225039, ENSG00000225046, ENSG00000225063, ENSG00000225125, ENSG00000225138, ENSG00000225193, ENSG00000225205, ENSG00000225216, ENSG00000225234, ENSG00000225264, ENSG00000225392, ENSG00000225398, ENSG00000225407, ENSG00000225422, ENSG00000225446, ENSG00000225506, ENSG00000225511, ENSG00000225513, ENSG00000225632, ENSG00000225642, ENSG00000225675, ENSG00000225681, ENSG00000225720, ENSG00000225727, ENSG00000225742,
ENSG00000225760, ENSG00000225787, ENSG00000225806, ENSG00000225850, ENSG00000225880, ENSG00000225885, ENSG00000225914, ENSG00000225938, ENSG00000225969, ENSG00000225975, ENSG00000225978, ENSG00000225979, ENSG00000225981, ENSG00000226007, ENSG00000226032, ENSG00000226043, ENSG00000226067, ENSG00000226098, ENSG00000226149, ENSG00000226200, ENSG00000226212, ENSG00000226213, ENSG00000226314, ENSG00000226355, ENSG00000226386,
ENSG00000226419, ENSG00000226435, ENSG00000226440, ENSG00000226443, ENSG00000226445, ENSG00000226465, ENSG00000226477, ENSG00000226500, ENSG00000226570, ENSG00000226580, ENSG00000226604, ENSG00000226659, ENSG00000226756, ENSG00000226773, ENSG00000226803, ENSG00000226819, ENSG00000226822, ENSG00000226840, ENSG00000226853, ENSG00000226856, ENSG00000226864, ENSG00000226900, ENSG00000226912, ENSG00000226944, ENSG00000226952,
ENSG00000226964, ENSG00000227008, ENSG00000227014, ENSG00000227028, ENSG00000227036, ENSG00000227038, ENSG00000227110, ENSG00000227118, ENSG00000227160, ENSG00000227201, ENSG00000227227, ENSG00000227245, ENSG00000227262, ENSG00000227398, ENSG00000227413, ENSG00000227417, ENSG00000227438, ENSG00000227486, ENSG00000227492, ENSG00000227508, ENSG00000227540, ENSG00000227543, ENSG00000227589, ENSG00000227634, ENSG00000227644,
ENSG00000227671, ENSG00000227702, ENSG00000227706, ENSG00000227775, ENSG00000227790, ENSG00000227799, ENSG00000227803, ENSG00000227813, ENSG00000227910, ENSG00000227925, ENSG00000227946, ENSG00000227959, ENSG00000228007, ENSG00000228015, ENSG00000228043, ENSG00000228044, ENSG00000228065, ENSG00000228144, ENSG00000228175, ENSG00000228201, ENSG00000228236, ENSG00000228242, ENSG00000228261, ENSG00000228265, ENSG00000228274
